GO term: neuron recognition
Species: Rattus norvegicus
Database: Gene Ontology annotations
Description: The process in which a neuronal cell in a multicellular organism interprets its surroundings.
Identifier: GO:0008038
Synonyms: neuronal cell recognition
Parent terms: is a cell recognition; part of neuron development
Child terms with annotated genes: axonal fasciculation (27); synaptic target recognition (3); axon choice point recognition (9); dendrite self-avoidance (11)
Aspect: biological process
Evidence codes: IEP expression pattern; ISO sequence orthology

Genes annotated directly (2):
- Bdnf (brain-derived neurotrophic factor): acts upstream of or within, ISO
- Cxcr4 (C-X-C motif chemokine receptor 4): involved in, IEP PMID:12431218

Further genes annotated to more specific terms (49):
Amigo1, Dscam, Celsr3, Tnfrsf21, Sema5a, Arhgap35, Ext1, Robo2, Epha4, L1cam, Ywhaz, Rtn4, Nexn, Nptn, Megf8, Cntn4, Ephb3, Ncam1, Ephb2, Diaph2, Bsg, Nrp1, Cntn2, Cnr1, Gap43,
Epha3, Fezf2, Casp6, Plxnd1, Dscaml1, Ndn, Tnn, Epha5, Robo3, Foxg1, Diaph1, App, Nrcam, Efna5, Cdk5r1, Myot, Emb, Robo1, Efnb3, Crtac1, Ptprz1, Ncam2, Casp3, Sema3a
